Phenotype: hypoxia
Species: Mus musculus
Database: Mouse Genome Informatics, Mammalian Phenotype annotations of single-gene genotypes
Description: reduced oxygenation of body tissues resulting in the decreased pressure of this component of body gases; commonly due to hypoxemia
Identifier: MP:0005039
Synonyms: decreased tissue partial O2 level
Parent terms: is a abnormal oxygen level

Genes whose perturbation gives this phenotype (32):
- Epo (erythropoietin): Epo<Tg(TAg/Epo)134.3LCPjr>/Epo<Tg(TAg/Epo)134.3LCPjr> PMID:12239150
- Egfl7 (EGF-like domain 7): Egfl7<Gt(OST80956)Lex>/Egfl7<Gt(OST80956)Lex> PMID:17626061
- Hif1a (hypoxia inducible factor 1, alpha subunit): Hif1a<tm1Rsjo>/Hif1a<tm1Rsjo> PMID:9606183; Hif1a<tm2Rsjo>/Hif1a<tm2Rsjo> PMID:9606183
- Scn2a (sodium channel, voltage-gated, type II, alpha): Scn2a<tm1Mml>/Scn2a<tm1Mml> PMID:10827969
- Atf2 (activating transcription factor 2): Atf2<tm1Sis>/Atf2<tm1Sis> PMID:10364225
- Rb1 (RB transcriptional corepressor 1): Rb1<tm1Tyj>/Rb1<tm1Tyj> PMID:12529408
- Gsx2 (GS homeobox 2): Gsx2<tm1Ssp>/Gsx2<tm1Ssp> PMID:9398437
- Tfrc (transferrin receptor): Tfrc<tm1Nca>/Tfrc<tm1Nca> PMID:10192390
- Edn2 (endothelin 2): Edn2<tm1Ywa>/Edn2<tm1Ywa> PMID:23676500
- Hnrnpa3 (heterogeneous nuclear ribonucleoprotein A3): Hnrnpa3<em1Ionsz>/Hnrnpa3<em1Ionsz> PMID:32321712
- Comt (catechol-O-methyltransferase): Comt<tm1Kara>/Comt<tm1Kara> PMID:18469803
- Ttn (titin): Ttn<shru>/Ttn<shru> PMID:15136139
- Grid2 (glutamate receptor, ionotropic, delta 2): Grid2<Lc-J>/Grid2<Lc-J> PMID:9271665
- Xdh (xanthine dehydrogenase): Xdh<tm1Fink>/Xdh<tm1Fink> PMID:19667249
- Ednrb (endothelin receptor type B): Ednrb<tm1Ywa>/Ednrb<s> PMID:10626068
- Cldn2 (claudin 2): Cldn2<tm1Lex>/Y PMID:27214555
- Mb (myoglobin): Mb<tm1Wlm>/Mb<tm1Wlm> PMID:11600411; Mb<tm1Wlm>/Mb<tm1Wlm> PMID:11304494; Mb<tm1Wlm>/Mb<tm1Wlm> PMID:12881221
- Edn1 (endothelin 1): Edn1<tm1Utj>/Edn1<+> PMID:10626068
- Tal1 (T cell acute lymphocytic leukemia 1): Tal1<tm2Wehi>/Tal1<tm2Wehi> PMID:10572089
- Lif (leukemia inhibitory factor): Lif<tm1Stw>/Lif<tm1Stw> PMID:18548006
- Fgf9 (fibroblast growth factor 9): Fgf9<tm1Dor>/Fgf9<tm1Dor> PMID:11493531
- Gad1 (glutamate decarboxylase 1): Gad1<tm1Mrc>/Gad1<tm1Mrc> PMID:9326630
- Ndn (necdin, MAGE family member): Ndn<tm2Stw>/Ndn<+> PMID:12629158
- Stac3 (SH3 and cysteine rich domain 3): Stac3<tm1a(KOMP)Wtsi>/Stac3<tm1a(KOMP)Wtsi> PMID:23818578
- Dhcr7 (7-dehydrocholesterol reductase): Dhcr7<tm1Gst>/Dhcr7<tm1Gst> PMID:15005800
- Flvcr2 (feline leukemia virus subgroup C cellular receptor 2): Flvcr2<tm1.2Tda>/Flvcr2<tm1.2Tda> PMID:32369453
- Usp22 (ubiquitin specific peptidase 22): Usp22<Gt(RRS377)Byg>/Usp22<Gt(RRS377)Byg> PMID:30718289
- Pfkm (phosphofructokinase, muscle): Pfkm<tm1Fbos>/Pfkm<tm1Fbos> PMID:19696889
- Lama4 (laminin, alpha 4): Lama4<tm1Ktry>/Lama4<tm1Ktry> PMID:16204254
- Fosl2 (fos-like antigen 2): Fosl2<tm2.1Wag>/Fosl2<tm2.1Wag> PMID:18548006
- Tmem38b (transmembrane protein 38B): Tmem38b<tm1Hta>/Tmem38b<tm1Hta> PMID:19515693
- Hmox2 (heme oxygenase 2): Hmox2<tm1Poss>/Hmox2<tm1Poss> PMID:15219859
